Organism: Danio rerio
Source: FishEnrichr library Phenotype GeneRIF
Set type: genes linked to the term through PubMed papers that mention both

Genes (10):
epcam irx1b mecom mnx2b notch1a osr1 sim1a upk3b vhl wt1a

Gene set: regulation of pronephric nephron tubule development
